Organism: Caenorhabditis elegans
Source: Gene Ontology annotations
Aspect: molecular function
Further genes annotated only to more specific terms: 502
Evidence codes: IEA electronic annotation

Genes annotated directly: enables, IEA (7):
- sfxn-1.1 (Sideroflexin-1.1)
- sfxn-1.2 (Sidoreflexin)
- sfxn-1.3 (Sideroflexin-1;Sidoreflexin)
- sfxn-1.4 (Sideroflexin-2;Sidoreflexin)
- sfxn-1.5 (Sidoreflexin)
- sfxn-2 (Sidoreflexin)
- sfxn-5 (Sideroflexin-5)

GO term: monoatomic ion transmembrane transporter activity
Enables the transfer of an ion from one side of a membrane to the other.
Identifier: GO:0015075
Synonyms: ion transporter activity
Parent terms: is a transmembrane transporter activity
Child terms with annotated genes: monoatomic ion channel activity (331); monoatomic cation transmembrane transporter activity (374); monoatomic anion transmembrane transporter activity (75); active monoatomic ion transmembrane transporter activity (51)
